transferase complex
Macaca mulatta, Gene Ontology annotations

A protein complex capable of catalyzing the transfer of a group, e.g. a methyl group, glycosyl group, acyl group, phosphorus-containing, or other groups, from one compound (generally regarded as the donor) to another compound (generally regarded as the acceptor).

Identifier: GO:1990234
Parent terms: is a catalytic complex
Child terms with annotated genes: ubiquitin ligase complex (332); EKC/KEOPS complex (6); glycosylphosphatidylinositol-N-acetylglucosaminyltransferase (GPI-GnT) complex (4); palmitoyltransferase complex (11); acetolactate synthase complex (1); CAAX-protein geranylgeranyltransferase complex (1); glycine cleavage complex (2); protein farnesyltransferase complex (1); Rab-protein geranylgeranyltransferase complex (4); oligosaccharyltransferase complex (13); fatty acid elongase complex (2); protein N-acetylglucosaminyltransferase complex (1); ubiquitin conjugating enzyme complex (7); mannosyltransferase complex (6); 4-aminobutyrate transaminase complex (1); polyprenyl diphosphate synthase complex (4); Atg12-Atg5-Atg16 complex (6); methyltransferase complex (108); fatty acid beta-oxidation multienzyme complex (3); GPI-anchor transamidase complex (5); oxoglutarate dehydrogenase complex (8); methionine adenosyltransferase complex (3); transferase complex, transferring phosphorus-containing groups (276); SUMO ligase complex (8); tRNA-guanine transglycosylase complex (2); 2-(3-amino-3-carboxypropyl)histidine synthase complex (1); ATP-dependent citrate lyase complex (1); branched-chain alpha-ketoacid dehydrogenase complex (5); oxoadipate dehydrogenase complex (3); acetyltransferase complex (110); sulfurtransferase complex (5); iron-sulfur cluster transfer complex (1); GTPBP3-MTO1 complex (1)
Aspect: cellular component
Further genes annotated only to more specific terms: 888
Evidence codes: IEA electronic annotation

Genes annotated directly: part of, IEA (14):
- KLHDC1 (kelch domain containing 1)
- WDR77 (WD repeat domain 77)
- QTRT1 (queuine tRNA-ribosyltransferase catalytic subunit 1)
- DDRGK1 (DDRGK domain containing 1)
- CDK5RAP3 (CDK5 regulatory subunit associated protein 3)
- SEPSECS (Sep (O-phosphoserine) tRNA:Sec (selenocysteine) tRNA synthase)
- OVGP1 (oviductal glycoprotein 1)
- PIAS4 (protein inhibitor of activated STAT 4)
- ATG12 (autophagy related 12)
- UFL1 (UFM1 specific ligase 1)
- QTRT2 (queuine tRNA-ribosyltransferase accessory subunit 2)
- THG1L (tRNA-histidine guanylyltransferase 1 like)
- KLHDC2 (kelch domain containing 2)
- ATG5 (autophagy related 5)
